Organism: Homo sapiens
Source: miEAA, miRBase Seed family mature

microRNAs (1):
hsa-miR-4714-5p

microRNA set: ACUCUGA
